GO term: Vps55/Vps68 complex
Species: Gallus gallus
Database: Gene Ontology annotations
Description: A membrane-associated protein complex that is required for a late stage of endosomal transport. In budding yeast, this complex consists of Vps55p and Vps68p proteins.
Identifier: GO:0034424
Parent terms: is a membrane protein complex; part of endosome membrane
Aspect: cellular component
Evidence codes: IBA biological aspect of ancestor

Genes annotated directly (3):
- LEPROT (leptin receptor overlapping transcript): part of, IBA
- LEPROTL1 (leptin receptor overlapping transcript like 1): part of, IBA
- TMEM50B (transmembrane protein 50B): part of, IBA
